GO term: transcription factor TFIIH holo complex
Species: Rattus norvegicus
Database: Gene Ontology annotations
Description: A complex that is capable of kinase activity directed towards the C-terminal Domain (CTD) of the largest subunit of RNA polymerase II and is essential for initiation at RNA polymerase II promoters in vitro. It is composed of the core TFIIH complex and the TFIIK complex.
Identifier: GO:0005675
Synonyms: cyclin-dependent protein kinase activating kinase holoenzyme complex; holo TFIIH complex
Parent terms: is a nuclear cyclin-dependent protein kinase holoenzyme complex; is a carboxy-terminal domain protein kinase complex; is a RNA polymerase II transcription regulator complex; part of RNA polymerase II, holoenzyme
Child terms with annotated genes: core TFIIH complex portion of holo TFIIH complex (3); transcription factor TFIIK complex (3)
Aspect: cellular component
Evidence codes: IBA biological aspect of ancestor; IDA direct assay; IEA electronic annotation; ISO sequence orthology; ISS sequence or structural similarity

Genes annotated directly (12):
- Gtf2h2 (general transcription factor IIH subunit 2): part of, ISS; ISO
- Gtf2h3 (general transcription factor IIH subunit 3): part of, ISS; IBA; ISO
- LOC120103497 (general transcription factor IIH subunit 5-like): part of, IBA
- Ercc2 (ERCC excision repair 2, TFIIH core complex helicase subunit): part of, IEA; ISO
- Gtf2f2 (general transcription factor IIF subunit 2): part of, IDA PMID:7553866
- Cdk7 (cyclin-dependent kinase 7): part of, IDA PMID:7553866; IEA; ISS; ISO
- Gtf2h5 (general transcription factor IIH subunit 5): part of, IBA; ISO
- Ercc3 (ERCC excision repair 3, TFIIH core complex helicase subunit): part of, ISS; IBA; ISO
- Gtf2h1 (general transcription factor IIH subunit 1): part of, IDA PMID:7553866; IBA; ISO
- Mnat1 (MNAT1 component of CDK activating kinase): part of, IEA; IBA; ISO
- Gtf2h4 (general transcription factor 2H subunit 4): part of, ISO
- Ccnh (cyclin H): part of, ISS; ISO
